# Ubxn2a

Organism: Mus musculus
Source: miEAA, miRTarBase mature

microRNAs (21):
- mmu-miR-1971
- mmu-miR-17-5p
- mmu-miR-193b-3p
- mmu-miR-3471
- mmu-miR-1981-5p
- mmu-miR-106b-5p
- mmu-miR-302a-3p
- mmu-miR-350-3p
- mmu-miR-3110-5p
- mmu-miR-294-3p
- mmu-miR-106a-5p
- mmu-miR-291a-3p
- mmu-miR-1896
- mmu-miR-20a-5p
- mmu-miR-193a-3p
- mmu-miR-93-5p
- mmu-miR-302b-3p
- mmu-miR-295-3p
- mmu-miR-20b-5p
- mmu-miR-5125
- mmu-miR-302d-3p
